Organism: Homo sapiens
Source: miEAA, NPInter mature

microRNAs (62):
hsa-miR-95-3p, hsa-miR-877-3p, hsa-miR-186-3p, hsa-miR-1257, hsa-miR-670-3p, hsa-miR-331-3p, hsa-miR-4259, hsa-miR-577, hsa-miR-297, hsa-miR-324-3p, hsa-miR-4310, hsa-miR-548m, hsa-miR-2115-3p, hsa-miR-759, hsa-miR-190a-5p, hsa-miR-4302, hsa-miR-149-3p, hsa-miR-4305, hsa-miR-203a-3p, hsa-miR-33b-3p, hsa-miR-34a-3p, hsa-miR-1272, hsa-miR-491-3p, hsa-miR-7-2-3p, hsa-miR-1236-3p,
hsa-miR-502-3p, hsa-miR-320c, hsa-miR-489-3p, hsa-miR-624-3p, hsa-miR-520g-3p, hsa-miR-138-2-3p, hsa-miR-199b-3p, hsa-miR-3149, hsa-miR-105-3p, hsa-miR-423-3p, hsa-miR-4257, hsa-miR-1290, hsa-miR-1305, hsa-miR-323a-3p, hsa-miR-567, hsa-miR-33a-3p, hsa-miR-1301-3p, hsa-miR-3129-5p, hsa-miR-524-3p, hsa-miR-378a-5p, hsa-miR-338-3p, hsa-miR-199a-3p, hsa-miR-500a-3p, hsa-miR-1197, hsa-miR-362-3p,
hsa-miR-34c-3p, hsa-miR-23a-3p, hsa-miR-3156-5p, hsa-miR-501-3p, hsa-miR-449b-3p, hsa-miR-4293, hsa-miR-675-3p, hsa-miR-520h, hsa-miR-513b-5p, hsa-miR-545-3p, hsa-miR-449a, hsa-miR-25-3p

microRNA set: LDHA
